Organism: Homo sapiens
Source: Harmonizome dataset HMDB Metabolites of Enzymes
Set type: metabolite
Association: protein-metabolite associations by manual literature curation
Measurement: association by literature curation

Genes (34):
- PNLIPRP2 (pancreatic lipase related protein 2 (gene/pseudogene))
- MOGAT3 (monoacylglycerol O-acyltransferase 3)
- PLB1 (phospholipase B1)
- APOA4 (apolipoprotein A4)
- CD36 (CD36 molecule (CD36 blood group))
- CEL (carboxyl ester lipase)
- LPL (lipoprotein lipase)
- LIPF (lipase F, gastric type)
- MOGAT2 (monoacylglycerol O-acyltransferase 2)
- APOA5 (apolipoprotein A5)
- LIPE (lipase E, hormone sensitive type)
- LIPC (lipase C, hepatic type)
- DGAT1 (diacylglycerol O-acyltransferase 1)
- PNLIP (pancreatic lipase)
- CPT1B (carnitine palmitoyltransferase 1B)
- P4HB (prolyl 4-hydroxylase subunit beta)
- DGAT2 (diacylglycerol O-acyltransferase 2)
- PNPLA4 (patatin like domain 4, phospholipase and triacylglycerol lipase)
- MGLL (monoglyceride lipase)
- APOC3 (apolipoprotein C3)
- CPT1A (carnitine palmitoyltransferase 1A)
- SLC27A1 (solute carrier family 27 member 1)
- APOE (apolipoprotein E)
- CES1 (carboxylesterase 1)
- CPT2 (carnitine palmitoyltransferase 2)
- MTTP (microsomal triglyceride transfer protein)
- LIPG (lipase G, endothelial type)
- PNLIPRP1 (pancreatic lipase related protein 1)
- APOA1 (apolipoprotein A1)
- LIPA (lipase A, lysosomal acid type)
- MOGAT1 (monoacylglycerol O-acyltransferase 1)
- CETP (cholesteryl ester transfer protein)
- PNPLA3 (patatin like domain 3, 1-acylglycerol-3-phosphate O-acyltransferase)
- APOB (apolipoprotein B)

Set: TG(16:0/20:2n6/18:1(11Z))
Link: http://www.hmdb.ca/metabolites/HMDB44312
